# CXCL12

Organism: Homo sapiens
Source: miEAA, NPInter precursor

microRNAs (6):
hsa-mir-578, hsa-mir-602, hsa-mir-222, hsa-mir-564, hsa-mir-325, hsa-mir-150
